microRNA set: inhibin-betaglycan-ActRII complex (GO:0034673)
Species: Mus musculus
Database: miEAA, GO Annotations indirect mature

microRNAs (20):
- mmu-miR-3095-3p
- mmu-miR-21a-5p
- mmu-miR-1b-5p
- mmu-miR-190a-5p
- mmu-miR-370-3p
- mmu-miR-466m-3p
- mmu-miR-466o-3p
- mmu-miR-466c-3p
- mmu-let-7b-5p
- mmu-miR-5098
- mmu-miR-378a-3p
- mmu-miR-340-5p
- mmu-miR-3069-3p
- mmu-miR-1199-5p
- mmu-miR-9-5p
- mmu-miR-466b-3p
- mmu-miR-181a-5p
- mmu-miR-503-5p
- mmu-miR-29b-3p
- mmu-miR-466p-3p
